Organism: Homo sapiens
Source: miEAA, NPInter mature

microRNAs (52):
- hsa-miR-3202
- hsa-miR-422a
- hsa-miR-1825
- hsa-miR-378b
- hsa-miR-1269a
- hsa-miR-4293
- hsa-miR-4261
- hsa-miR-626
- hsa-miR-4276
- hsa-miR-765
- hsa-miR-15b-3p
- hsa-miR-3180-3p
- hsa-miR-587
- hsa-miR-195-3p
- hsa-miR-128-3p
- hsa-miR-384
- hsa-miR-4305
- hsa-miR-145-3p
- hsa-miR-27b-3p
- hsa-miR-665
- hsa-miR-365b-3p
- hsa-miR-1976
- hsa-miR-1252-5p
- hsa-miR-3065-3p
- hsa-miR-378c
- hsa-miR-4325
- hsa-miR-3133
- hsa-miR-548x-3p
- hsa-miR-1236-3p
- hsa-miR-761
- hsa-miR-199b-3p
- hsa-miR-4277
- hsa-miR-497-3p
- hsa-miR-20b-3p
- hsa-miR-378a-3p
- hsa-miR-424-3p
- hsa-miR-199a-3p
- hsa-miR-2115-3p
- hsa-miR-539-5p
- hsa-miR-3177-3p
- hsa-miR-876-3p
- hsa-miR-132-3p
- hsa-miR-874-3p
- hsa-miR-365a-3p
- hsa-miR-27a-3p
- hsa-miR-545-3p
- hsa-miR-2355-5p
- hsa-miR-214-3p
- hsa-miR-16-1-3p
- hsa-miR-15a-3p
- hsa-miR-141-3p
- hsa-miR-378a-5p

microRNA set: AGK
